Organism: Homo sapiens
Source: Enrichr library GO Molecular Function 2026
Set type: genes annotated to a Gene Ontology molecular function
Resource: http://www.geneontology.org/

Genes (9):
- SLC12A1 (solute carrier family 12 member 1)
- SLC12A2 (solute carrier family 12 member 2)
- SLC12A3 (solute carrier family 12 member 3)
- SLC12A4 (solute carrier family 12 member 4)
- SLC12A5 (solute carrier family 12 member 5)
- SLC12A6 (solute carrier family 12 member 6)
- SLC12A7 (solute carrier family 12 member 7)
- SLC12A8 (solute carrier family 12 member 8)
- SLC12A9 (solute carrier family 12 member 9)

Gene list: Potassium:chloride Symporter Activity (GO:0015379)
